# uterine dendritic cells, uterus

Organism: Homo sapiens
Source: Human Reference Atlas ASCT+B tables
Organ: uterus
References: https://doi.org/10.1101/2021.01.02.425073

Gene markers (2):
- CD68 (CD68 molecule)
- IL1B (interleukin 1 beta)

Located in: stratum basalis
